Disease: combined pituitary hormone deficiency 2
Species: Mus musculus
Database: Alliance of Genome Resources disease annotations
Description: A combined pituitary hormone deficiency that has material basis in homozygous or compound heterozygous mutation in the PROP1 gene on chromosome 5q35.
Identifier: DOID:0061020
Synonyms: ateliotic dwarfism with hypogonadism; combined pituitary hormone deficiency type 2; CPHD2; Hanhart dwarfism; pituitary dwarfism III
Parent terms: is a autosomal recessive disease; is a combined pituitary hormone deficiency
Evidence codes: IEA electronic annotation

Associated genes (1):
- Prop1 (paired like homeodomain factor 1): implicated via orthology, IEA based on PROP1 (Hsa)
